Sterkiella histriomuscorum: curated Gene Ontology annotations
Source: UniProt-GOA
Evidence codes: ISS sequence or structural similarity

ATP hydrolysis activity (molecular function, GO:0016887)
- P53469 (Actin, cytoplasmic): enables, ISS
- P53468 (Actin, cytoplasmic): enables, ISS
